GABA(A) receptor rho2 (GABRR2)
Therapeutic Target Database, literature-reported target

Gene: GABRR2
Synonyms: Gamma-aminobutyric acid receptor subunit rho-2; GABA(C) receptor2; GABA(A) receptor subunit rho-2
Function: GABA, the major inhibitory neurotransmitter in the vertebrate brain, mediates neuronal inhibition by binding to the GABA/benzodiazepine receptor and opening an integral chloride channel. Rho-2 GABA receptor could play a role in retinal neurotransmission.

Drugs by highest clinical status
Investigative: trans-3-ACPBPA (antagonist); cis-3-ACPBPA (antagonist); 5-Me-IAA (agonist); aza-THIP (antagonist); TPMPA (antagonist); (+/-)-cis-2-CAMP (agonist); piperidine-4-sulphonic acid (antagonist); isonipecotic acid (antagonist); TBPS (blocker (channel blocker))
